Organism: Escherichia coli K-12 MG1655
Source: iModulonDB, dataset modulome
Method: independent component analysis of an RNA expression compendium
Expression variance explained: 0.16%

Member genes:
- rcnR (b2105): DNA-binding transcriptional repressor RcnR [Transcription]
- rcnA (b2106): Ni(2(+))/Co(2(+)) exporter [Intracellular trafficking, secretion, and vesicular transport]

iModulon: Nickel/Cobalt iModulon
Regulator: RcnR
Function: Nickel and cobalt resistance via efflux
Category: Metal Homeostasis
Overlap with the known regulon: precision 100%, recall 67%
